Satb2
Mus musculus, miEAA, miRTarBase mature

microRNAs (12):
mmu-miR-466c-3p, mmu-miR-466d-3p, mmu-miR-466a-3p, mmu-miR-466e-3p, mmu-miR-875-5p, mmu-miR-466m-3p, mmu-miR-297b-3p, mmu-miR-466o-3p, mmu-miR-466p-3p, mmu-miR-1b-5p, mmu-miR-467g, mmu-miR-466b-3p
